transferase activity, transferring amino-acyl groups
Homo sapiens, Harmonizome dataset GO Molecular Function Annotations

Catalysis of the transfer of an amino-acyl group from one compound (donor) to another (acceptor). (Gene Ontology, GO_0016755)

Link: http://amigo.geneontology.org/amigo/term/GO:0016755
Set type: molecular function
Association: gene-molecular function associations from curated gene annotations
Measurement: association by literature curation

Genes (20):
- ATE1 (arginyltransferase 1)
- EPB42 (erythrocyte membrane protein band 4.2)
- F13A1 (coagulation factor XIII A chain)
- GGACT (gamma-glutamylamine cyclotransferase)
- GGCT (gamma-glutamylcyclotransferase)
- GGT1 (gamma-glutamyltransferase 1)
- GGT5 (gamma-glutamyltransferase 5)
- GGT6 (gamma-glutamyltransferase 6)
- GGT7 (gamma-glutamyltransferase 7)
- GGTLC1 (gamma-glutamyltransferase light chain 1)
- GGTLC2 (gamma-glutamyltransferase light chain 2)
- QPCT (glutaminyl-peptide cyclotransferase)
- QPCTL (glutaminyl-peptide cyclotransferase like)
- TGM1 (transglutaminase 1)
- TGM2 (transglutaminase 2)
- TGM3 (transglutaminase 3)
- TGM4 (transglutaminase 4)
- TGM5 (transglutaminase 5)
- TGM6 (transglutaminase 6)
- TGM7 (transglutaminase 7)
